Effector T(Teff) cell, Blood
Homo sapiens, CellMarker 2.0

Cell Ontology: CL:0000911
Papers: Paradoxical effects of obesity on T cell function during tumor progression and PD-1 checkpoint blockade. Nature medicine 2019 (PMID 30420753) | Current Flow Cytometric Assays for the Screening and Diagnosis of Primary HLH. Frontiers in immunology 2019 (PMID 31396234) | Single-cell immune profiling reveals distinct immune response in asymptomatic COVID-19 patients. Signal transduction and targeted therapy 2021 (PMID 34531370) | The cell-surface 5'-nucleotidase CD73 defines a functional T memory cell subset that declines with age. Cell reports 2021 (PMID 34758299)
Tissue: Blood
Condition: normal

Marker genes (11):
- B3GAT1 (beta-1,3-glucuronyltransferase 1): reported as CD57; review (PMID 31396234)
- CD45RO: experiment (PMID 30420753)
- CXCR3 (C-X-C motif chemokine receptor 3): experiment (PMID 34758299)
- GZMK (granzyme K): experiment (PMID 34531370)
- IL12R: experiment (PMID 34758299)
- IL23R (interleukin 23 receptor): experiment (PMID 34758299)
- PRDM1 (PR/SET domain 1): experiment (PMID 34758299)
- RORC (RAR related orphan receptor C): experiment (PMID 34758299)
- RUNX3 (RUNX family transcription factor 3): experiment (PMID 34758299)
- STAT4 (signal transducer and activator of transcription 4): experiment (PMID 34758299)
- TBX21 (T-box transcription factor 21): experiment (PMID 34758299)
